Bromodomain
Saccharomyces cerevisiae, YeastEnrichr library InterPro Domains 2019

Set type: genes whose proteins contain a domain or belong to a family

Genes (11):
RSC4, BDF2, YTA7, STH1, RSC2, BDF1, SNF2, RSC58, RSC1, GCN5, SPT7
